# Cannabitwinol

Organism: Homo sapiens
Source: Probes & Drugs

Targets (5):
- TRPV3 (transient receptor potential cation channel subfamily V member 3): cellular pActivity 5.14
- TRPM8 (transient receptor potential cation channel subfamily M member 8): cellular pActivity 5.41
- TRPV1 (transient receptor potential cation channel subfamily V member 1): cellular pActivity 5.35
- TRPA1 (transient receptor potential cation channel subfamily A member 1): cellular pActivity 5.41
- TRPV4 (transient receptor potential cation channel subfamily V member 4): cellular pActivity 5.21
